Organism: Mus musculus
Source: Gene Ontology annotations
Aspect: biological process
Evidence codes: ISO sequence orthology; ISS sequence or structural similarity

Genes annotated directly (2):
- Aldoa (aldolase A, fructose-bisphosphate): involved in, ISO
- Tpi1 (triosephosphate isomerase 1): involved in, ISS

GO term: methylglyoxal biosynthetic process
The chemical reactions and pathways resulting in the formation of methylglyoxal, CH3-CO-CHO, the aldehyde of pyruvic acid.
Identifier: GO:0019242
Synonyms: methylglyoxal anabolism; methylglyoxal biosynthesis; methylglyoxal formation; methylglyoxal synthesis
Parent terms: is a methylglyoxal metabolic process; is a ketone biosynthetic process; is a aldehyde biosynthetic process
